Transcription factor: RFX8 (regulatory factor X8)
Species: Homo sapiens
Database: ChEA3 tissue library, ovary
Content: genes co-expressed with the factor in samples of this tissue

Co-expressed genes (300):
PYHIN1, ADAMTSL1, SH3D19, RP11-51L5.5, KIAA1549L, APOBEC3C, ZC3H13, C8orf88, PXDNL, HNRNPCL1, CRISP2, RP11-213G2.1, POTEA, SATB2, ZEB1, PMS2P9, ATG7, FXR1, VPS41, MPP4, VEPH1, OR56A4, NLRP4, VWC2L, KIR2DL1,
CARD6, GJE1, IQCH, RP1-305B16.3, RP11-291L22.9, TGFB1I1, TAF5L, EFCAB3, CEP152, IPO7P1, PDXDC2P, AC108868.3, CEP290, ARHGAP10, FAM177A1P1, NTNG1, KLRG1, OFCC1, DHX40P1, RP11-334A14.2, EFCAB8, OR9Q1, SLC13A1, OR51J1, EPS15,
CEP63, SIGLEC28P, RBM45, RP11-371E8.4, PHF14, TNN, TRIM55, CHEK2P4, RNF17, KRTAP19-4, AC008686.1, NEXN, PKD2L1, RPEL1, ARGFX, TRAJ56, COLEC12, ANKRD26P1, MYO15A, TRGJP, RP11-751L19.1, TRAV35, AC009237.13, ANKRD26, PRPF38B,
CLVS2, RP11-241F15.1, DRICH1, EML6, NEMF, PRR20C, RP11-397D21.1, IGKV2D-36, OLFML2A, RP11-13L2.1, ANKRD18DP, AC012501.3, RP11-231P20.2, CEP112, ARHGAP22, ETV1, PRR20A, PRR20B, PRR20D, PRR20E, MINAR1, FUT9, CTR9, THSD1, DEFB117,
OR8K5, OR1I1, RP11-460N11.2, HTR7, RP11-528M18.3, RP11-932O9.3, IL31RA, PTCHD4, BCRP7, CFTRP1, TAS2R30, RP11-340I6.6, EYS, RP4-775C13.1, CCDC144BP, LDB2, PDCD6IPP1, MAP7D3, RP11-451O13.1, CTD-2132H18.3, KCNMA1, GU182355.5, VWA8P1, DROSHA, BMS1P12,
NTM, XXBAC-BPG299F13.16, KRTAP27-1, TRAV9-1, PMS2P10, RECK, ESF1, OR6C65, DYNC2H1, DEFB127, RP11-445P17.5, TMCO5B, SNURFL, CSNK1G3, AC008834.2, CNTRL, EIF5B, TPI1P3, TRGJP1, TRAJ7, TRAV11, GABRA1, OR10G9, OR4A13P, VPS52,
KRTAP15-1, MCOLN2, TENM2, ZNF804A, TMPRSS11A, CRB1, RP11-170L3.6, DEFB112, KRTAP6-2, GID4, CFTRP3, ADAMTS6, DPRX, CEP170, GPR18, METTL21EP, TRDJ2, GLT8D2, RP11-578C11.2, CLSPN, NAV3, NUFIP1P1, GSG1, CFTRP2, TRAV8-7,
KBTBD8, PRDM9, MARCHF4, RADX, GRIK2, DYNAP, CCDC18, SPANXD, SPINT5P, OR4C12, SNX18P2, ANKDD1A, R3HDM2, FUNDC2P3, ATR, HECW1, COL6A6, WWP1P1, VN1R6P, DNMBP, CFL1P1, RP11-140L24.4, MTCYBP3, CCDC190, BCL7B,
RP11-640N20.8, KRTAP19-3, DEFB114, ZNF519P3, OR5H6, CA5AP1, OR7E160P, AC009237.10, FLI1, KIR2DL3, CH17-132F21.4, ERC2, ODAD2, C5orf52, TAS2R40, RP11-468N14.09, TMEM158, RYR3, UACA, MAP4K4, RP4-613B23.5, OR6C68, SPATA31F2P, PNLIPRP1, CYP2A13,
CTC-312O10.2, VIRMA, BSPH1, OR10G2, TRAJ22, CCDC144CP, OR4H6P, CCT6A, OR52N3P, NPS, DRC11, SSX14P, KRTAP19-7, CFAP61, CSN1S2AP, RP11-417P24.1, FXYD6P3, RP11-347H15.2, NME9, GS1-388B5.3, STARD13, GOLGA8R, PPP1R12A, RP11-582E3.4, RP11-955H22.2,
RP11-483E23.9, AC009487.6, AC068538.2, KRTAP9-7, OR8H2, CEP170P1, EDA2R, ERVFRD-1, VN1R4, ADGRB3, SLC10A6, TRAJ6, FAM194C, CNTN3, OR8K3, MTBP, LEKR1, TRBV25OR9-2, EDDM3B, IFNA17, ERICH3, OR6Q1, ZNHIT6, CT476828.11, CT476828.22,
OR7A10, OR4C48P, NPM1P27, BARD1, AC026348.1, ZGRF1, RP11-213G2.3, ANKRD50, FILIP1L, TRGC2, CTB-56J15.1, CELA1, RP11-90H3.2, HMGN5, ZNF859P, OR10D4P, CAPZA3, ZNF343, OR4F6, AC018892.8, GPR119, LIM2, HNRNPA3P5, ZFHX4, IGHV1OR16-3
